Compound: PD092576
Species: Homo sapiens
Database: Probes & Drugs

Targets (4):
- ADRA1A (adrenoceptor alpha 1A): biochemical pActivity 8.18
- ADRA1B (adrenoceptor alpha 1B): biochemical pActivity 7.02
- ADRA1D (adrenoceptor alpha 1D): biochemical pActivity 8.1
- DRD2 (dopamine receptor D2): biochemical pActivity 8.02
